# Adenine and hypoxanthine salvage pathway

Organism: Homo sapiens
Source: PANTHER Pathway, Enrichment Map gene sets

Genes (6):
APRT, PNP, HPRT1, XDH, ADA, PRTFDC1

Identifier: P02723
